lagging strand elongation
Xenopus laevis, Gene Ontology annotations

The process in which an existing DNA strand is extended in a net 3' to 5' direction by activities including the addition of nucleotides to the 3' end of the strand, complementary to an existing template, as part of DNA replication. Lagging strand DNA elongation proceeds by discontinuous synthesis of short stretches of DNA, known as Okazaki fragments, from RNA primers; these fragments are then joined by DNA ligase. Although each segment of nascent DNA is synthesized in the 5' to 3' direction, the overall direction of lagging strand synthesis is 3' to 5', mirroring the progress of the replication fork.

Identifier: GO:0006273
Parent terms: is a DNA strand elongation involved in DNA replication
Child terms with annotated genes: DNA replication, Okazaki fragment processing (1)
Aspect: biological process
Evidence codes: ISS sequence or structural similarity

Genes annotated directly (1):
- pola1.S (polymerase (DNA directed), alpha 1, catalytic subunit S homeolog): acts upstream of or within, ISS

Further genes annotated to more specific terms (1):
dna2.S
